Organism: Saccharomyces cerevisiae S288C
Source: Saccharomyces Genome Database phenotype annotations

Genes whose perturbation gives this phenotype (141):
- CTK1 (cyclin-dependent serine/threonine protein kinase CTK1): null, classical genetics, medium sensitivity to NiCl2 PMID:18394190
- CDC10 (septin CDC10): null, classical genetics, medium sensitivity to NiCl2 PMID:18394190
- VMA10 (H(+)-transporting V1 sector ATPase subunit G): null, classical genetics, medium sensitivity to NiCl2 PMID:18394190; null, systematic mutation set PMID:21212869
- SND3 (Snd3p): null, classical genetics, medium sensitivity to NiCl2 PMID:18394190; null, systematic mutation set PMID:21212869
- CYS4 (cystathionine beta-synthase CYS4): null, classical genetics, low sensitivity to NiCl2 PMID:18394190
- MGA2 (Mga2p): null, classical genetics, high sensitivity to NiCl2 PMID:18394190
- CTR1 (high-affinity Cu transporter CTR1): null, classical genetics, low sensitivity to NiCl2 PMID:18394190
- SAC6 (fimbrin): null, classical genetics, low sensitivity to NiCl2 PMID:18394190
- PHO85 (cyclin-dependent serine/threonine-protein kinase PHO85): null, classical genetics, low sensitivity to NiCl2 PMID:18394190; null, systematic mutation set PMID:21212869
- SCP160 (Scp160p): null, classical genetics, low sensitivity to NiCl2 PMID:18394190
- BUB3 (Bub3p): null, classical genetics, low sensitivity to NiCl2 PMID:18394190
- CCC2 (Cu(2+)-transporting P-type ATPase CCC2): null, classical genetics, medium sensitivity to NiCl2 PMID:18394190; null, systematic mutation set PMID:21212869
- RPL12B (60S ribosomal protein uL11 RPL12B): null, classical genetics, low sensitivity to NiCl2 PMID:18394190
- ZAP1 (Zap1p): null, classical genetics, low sensitivity to NiCl2 PMID:18394190
- PTC1 (type 2C protein phosphatase PTC1): null, classical genetics, low sensitivity to NiCl2 PMID:18394190
- YDR271C: null, systematic mutation set PMID:21212869
- FAB1 (1-phosphatidylinositol-3-phosphate 5-kinase): null, classical genetics, high sensitivity to NiCl2 PMID:18394190
- RAV1 (Rav1p): null, classical genetics, low sensitivity to NiCl2 PMID:18394190; null, systematic mutation set PMID:21212869
- VPS16 (tethering complex subunit VPS16): null, classical genetics, low sensitivity to NiCl2 PMID:18394190
- VMA11 (H(+)-transporting V0 sector ATPase subunit c'): null, classical genetics, low sensitivity to NiCl2 PMID:18394190; null, systematic mutation set PMID:21212869
- VMA3 (H(+)-transporting V0 sector ATPase subunit c): null, classical genetics, medium sensitivity to NiCl2 PMID:18394190; null, systematic mutation set PMID:21212869
- ERG24 (delta(14)-sterol reductase): null, classical genetics, high sensitivity to NiCl2 PMID:18394190
- MRPL36 (mitochondrial 54S ribosomal protein bL31m MRPL36): null, systematic mutation set PMID:21212869
- SAM37 (SAM complex subunit SAM37): null, classical genetics, low sensitivity to NiCl2 PMID:18394190
- LSM7 (Sm-like protein LSM7): null, classical genetics, low sensitivity to NiCl2 PMID:18394190
- VAM3 (SNAP receptor VAM3): null, classical genetics, low sensitivity to NiCl2 PMID:18394190
- YBT1 (bile acid-transporting ATPase YBT1): null, classical genetics, high sensitivity to NiCl2 PMID:18394190
- THP2 (Thp2p): null, classical genetics, medium sensitivity to NiCl2 PMID:18394190
- RPS11A (40S ribosomal protein uS17 RPS11A): null, classical genetics, low sensitivity to NiCl2 PMID:18394190
- PAT1 (deadenylation-dependent mRNA-decapping factor PAT1): null, classical genetics, low sensitivity to NiCl2 PMID:18394190
- MUD1 (Mud1p): null, classical genetics, low sensitivity to NiCl2 PMID:18394190
- VMA21 (Vma21p): null, classical genetics, medium sensitivity to NiCl2 PMID:18394190
- YBR062C (uncharacterized protein): null, classical genetics, nickel dichloride (8mM), reduced survival with 50%–80% fewer colonies relative to WT when exposed to mild concentrations of N PMID:41801246
- XRN1 (chromatin-binding exonuclease XRN1): null, classical genetics, low sensitivity to NiCl2 PMID:18394190
- RTT103 (Rtt103p): null, classical genetics, low sensitivity to NiCl2 PMID:18394190
- VAM6 (Vam6p): null, classical genetics, low sensitivity to NiCl2 PMID:18394190
- DBF2 (serine/threonine-protein kinase DBF2): null, classical genetics, medium sensitivity to NiCl2 PMID:18394190; null, systematic mutation set PMID:21212869
- SAC1 (phosphatidylinositol-3-phosphatase SAC1): null, systematic mutation set PMID:21212869
- NUP120 (Nup120p): null, classical genetics, low sensitivity to NiCl2 PMID:18394190
- URE2 (glutathione peroxidase): null, classical genetics, low sensitivity to NiCl2 PMID:18394190; null, classical genetics PMID:30231023
- RAV2 (Rav2p): null, systematic mutation set PMID:21212869
- NUP84 (Nup84p): null, classical genetics, low sensitivity to NiCl2 PMID:18394190
- YKL169C: null, systematic mutation set PMID:21212869
- NIS1 (Nis1p): null, systematic mutation set PMID:21212869
- CUE1 (Cue1p): null, classical genetics, low sensitivity to NiCl2 PMID:18394190
- BCK1 (mitogen-activated protein kinase kinase kinase BCK1): null, classical genetics, low sensitivity to NiCl2 PMID:18394190
- STE24 (zinc metalloprotease): null, classical genetics, low sensitivity to NiCl2 PMID:18394190
- YGL081W (uncharacterized protein): null, systematic mutation set PMID:21212869
- SHP1 (protein phosphatase regulator SHP1): null, classical genetics, medium sensitivity to NiCl2 PMID:18394190
- ERG6 (sterol 24-C-methyltransferase): null, classical genetics, low sensitivity to NiCl2 PMID:18394190
- VMA5 (H(+)-transporting V1 sector ATPase subunit C): null, classical genetics, medium sensitivity to NiCl2 PMID:18394190; null, systematic mutation set PMID:21212869
- APL6 (AP-3 complex subunit beta): null, classical genetics, low sensitivity to NiCl2 PMID:18394190
- VMA9 (H(+)-transporting V0 sector ATPase subunit e): null, classical genetics, high sensitivity to NiCl2 PMID:18394190
- MAC1 (Mac1p): null, classical genetics, low sensitivity to NiCl2 PMID:18394190
- UGA4 (Uga4p): null, classical genetics, nickel dichloride (8mM), reduced survival with 50%–80% fewer colonies relative to WT when exposed to mild concentrations of N PMID:41801246
- YOR331C: null, systematic mutation set PMID:21212869
- YCL007C: null, systematic mutation set PMID:21212869
- YMR057C: null, systematic mutation set PMID:21212869
- VMA16 (H(+)-transporting V0 sector ATPase subunit c''): null, classical genetics, low sensitivity to NiCl2 PMID:18394190; null, systematic mutation set PMID:21212869
- YML012C-A: null, systematic mutation set PMID:21212869
- POP2 (CCR4-NOT core DEDD family RNase subunit POP2): null, classical genetics, low sensitivity to NiCl2 PMID:18394190; null, systematic mutation set PMID:21212869
- SIN3 (transcriptional regulator SIN3): null, classical genetics, low sensitivity to NiCl2 PMID:18394190
- APS3 (Aps3p): null, classical genetics, medium sensitivity to NiCl2 PMID:18394190
- VMA7 (H(+)-transporting V1 sector ATPase subunit F): null, classical genetics, medium sensitivity to NiCl2 PMID:18394190; null, systematic mutation set PMID:21212869
- MTC4 (Mtc4p): null, classical genetics, low sensitivity to NiCl2 PMID:18394190
- VMA8 (H(+)-transporting V1 sector ATPase subunit D): null, classical genetics, low sensitivity to NiCl2 PMID:18394190; null, systematic mutation set PMID:21212869
- CTI6 (Cti6p): null, classical genetics, low sensitivity to NiCl2 PMID:18394190
- CDC50 (aminophospholipid translocase regulatory protein CDC50): null, systematic mutation set PMID:21212869
- PEP5 (tethering complex subunit PEP5): null, classical genetics, medium sensitivity to NiCl2 PMID:18394190
- THP1 (Thp1p): null, classical genetics, low sensitivity to NiCl2 PMID:18394190
- WHI3 (mRNA-binding protein WHI3): null, classical genetics, low sensitivity to NiCl2 PMID:18394190
- EOS1 (Eos1p): null, classical genetics, low sensitivity to NiCl2 PMID:18394190; null, systematic mutation set PMID:21212869
- RRN10 (Rrn10p): null, classical genetics, low sensitivity to NiCl2 PMID:18394190
- ALF1 (Alf1p): null, classical genetics, low sensitivity to NiCl2 PMID:18394190
- FIG4 (phosphatidylinositol-3,5-bisphosphate 5-phosphatase): null, classical genetics, low sensitivity to NiCl2 PMID:18394190
- ITT1 (RBR-type E3 ubiquitin transferase): null, classical genetics PMID:30231023
- UME6 (DNA-binding transcriptional regulator UME6): null, classical genetics, low sensitivity to NiCl2 PMID:18394190
- MTC6 (Mtc6p): null, classical genetics, low sensitivity to NiCl2 PMID:18394190
- CSF1 (Csf1p): null, classical genetics, low sensitivity to NiCl2 PMID:18394190
- TEF4 (translation elongation factor EF1B gamma): null, systematic mutation set PMID:21212869
- SND2 (Snd2p): null, systematic mutation set PMID:21212869
- NPL3 (mRNA-binding protein NPL3): null, classical genetics, low sensitivity to NiCl2 PMID:18394190
- CTK3 (Ctk3p): null, classical genetics, medium sensitivity to NiCl2 PMID:18394190
- ERG2 (C-8 sterol isomerase ERG2): null, classical genetics, medium sensitivity to NiCl2 PMID:18394190
- VMA22 (Vma22p): null, classical genetics, medium sensitivity to NiCl2 PMID:18394190
- YKL118W: null, systematic mutation set PMID:21212869
- RPB9 (DNA-directed RNA polymerase II core subunit RPB9): null, classical genetics, low sensitivity to NiCl2 PMID:18394190
- UBP3 (mRNA-binding ubiquitin-specific protease UBP3): null, classical genetics, low sensitivity to NiCl2 PMID:18394190
- RPS1A (40S ribosomal protein eS1 RPS1A): null, classical genetics PMID:30231023
- UBC7 (E2 ubiquitin-conjugating protein UBC7): null, classical genetics, low sensitivity to NiCl2 PMID:18394190; null, systematic mutation set PMID:21212869
- VMA13 (H(+)-transporting V1 sector ATPase subunit H): null, classical genetics, medium sensitivity to NiCl2 PMID:18394190; null, systematic mutation set PMID:21212869
- VMA2 (H(+)-transporting V1 sector ATPase subunit B): null, classical genetics, medium sensitivity to NiCl2 PMID:18394190; null, systematic mutation set PMID:21212869
- VPH1 (H(+)-transporting V0 sector ATPase subunit a): null, classical genetics, high sensitivity to NiCl2 PMID:18394190; null, systematic mutation set PMID:21212869
- SWI3 (Swi3p): null, classical genetics, low sensitivity to NiCl2 PMID:18394190
- HUR1 (Hur1p): null, classical genetics, low sensitivity to NiCl2 PMID:18394190
- VAC14 (Vac14p): null, classical genetics, medium sensitivity to NiCl2 PMID:18394190
- ANY1 (Any1p): null, classical genetics, low sensitivity to NiCl2 PMID:18394190
- CLC1 (clathrin light chain CLC1): null, classical genetics, low sensitivity to NiCl2 PMID:18394190
- ICE2 (Ice2p): null, classical genetics, low sensitivity to NiCl2 PMID:18394190; null, systematic mutation set PMID:21212869
- FTR1 (high-affinity iron permease FTR1): null, classical genetics, medium sensitivity to NiCl2 PMID:18394190; null, systematic mutation set PMID:21212869
- SNF5 (Snf5p): null, classical genetics, low sensitivity to NiCl2 PMID:18394190
- APL5 (Apl5p): null, classical genetics, low sensitivity to NiCl2 PMID:18394190
- PHO86 (Pho86p): null, classical genetics, low sensitivity to NiCl2 PMID:18394190; null, systematic mutation set PMID:21212869
- PPQ1 (protein-serine/threonine phosphatase): null, classical genetics, low sensitivity to NiCl2 PMID:18394190; null, systematic mutation set PMID:21212869
- RPL19B (60S ribosomal protein eL19 RPL19B): null, classical genetics, low sensitivity to NiCl2 PMID:18394190
- NUP170 (Nup170p): null, classical genetics, medium sensitivity to NiCl2 PMID:18394190
- FET3 (ferroxidase FET3): null, classical genetics, medium sensitivity to NiCl2 PMID:18394190; null, systematic mutation set PMID:21212869
- SNF12 (Snf12p): null, classical genetics, low sensitivity to NiCl2 PMID:18394190
- YPK9 (putative acid anhydride hydrolase): null, classical genetics, 60-80% reduction in yield of biomass and a 38-50% reduction in growth rate relative to wt; similar r PMID:32954262
- VAM7 (Vam7p): null, classical genetics, medium sensitivity to NiCl2 PMID:18394190
- NUP188 (Nup188p): null, classical genetics, low sensitivity to NiCl2 PMID:18394190
- YGL042C: null, systematic mutation set PMID:21212869
- RTF1 (RNA polymerase-associated protein): null, classical genetics, medium sensitivity to NiCl2 PMID:18394190
- VMA1 (H(+)-transporting V1 sector ATPase subunit A): null, classical genetics, low sensitivity to NiCl2 PMID:18394190; null, systematic mutation set PMID:21212869
- DRS2 (aminophospholipid-translocating P4-type ATPase DRS2): null, classical genetics, low sensitivity to NiCl2 PMID:18394190
- MRPL49 (mitochondrial 54S ribosomal protein bL21m MRPL49): null, systematic mutation set PMID:21212869
- RPL14A (60S ribosomal protein eL14 RPL14A): null, classical genetics, medium sensitivity to NiCl2 PMID:18394190; null, systematic mutation set PMID:21212869
- MFT1 (Mft1p): null, classical genetics, low sensitivity to NiCl2 PMID:18394190
- SPC72 (gamma-tubulin complex subunit SPC72): null, classical genetics, medium sensitivity to NiCl2 PMID:18394190
- RPN4 (stress-regulated transcription factor RPN4): null, classical genetics, low sensitivity to NiCl2 PMID:18394190
- SYO1 (Syo1p): null, systematic mutation set PMID:21212869
- VMA6 (H(+)-transporting V0 sector ATPase subunit d): null, classical genetics, high sensitivity to NiCl2 PMID:18394190
- SLT2 (mitogen-activated serine/threonine-protein kinase SLT2): null, classical genetics, low sensitivity to NiCl2 PMID:18394190
- YCK3 (casein kinase YCK3): null, classical genetics, medium sensitivity to NiCl2 PMID:18394190
- MAY24 (May24p): null, classical genetics, low sensitivity to NiCl2 PMID:18394190
- SAC3 (Sac3p): null, classical genetics, low sensitivity to NiCl2 PMID:18394190
- APM3 (Apm3p): null, classical genetics, medium sensitivity to NiCl2 PMID:18394190
- CCR4 (CCR4-NOT core exoribonuclease subunit CCR4): null, classical genetics, low sensitivity to NiCl2 PMID:18394190; null, systematic mutation set PMID:21212869
- SLA1 (cytoskeletal protein-binding protein SLA1): null, classical genetics, low sensitivity to NiCl2 PMID:18394190
- GET3 (guanine nucleotide exchange factor GET3): null, classical genetics, low sensitivity to NiCl2 PMID:18394190
- AFT1 (DNA-binding transcription factor AFT1): null, classical genetics, high sensitivity to NiCl2 PMID:18394190; null, systematic mutation set PMID:21212869
- VPS41 (Vps41p): null, classical genetics, medium sensitivity to NiCl2 PMID:18394190
- PEP3 (tethering complex subunit PEP3): null, classical genetics, low sensitivity to NiCl2 PMID:18394190
- ILM1 (Ilm1p): null, classical genetics, low sensitivity to NiCl2 PMID:18394190
- SMF1 (divalent metal ion transporter SMF1): null, classical genetics, low sensitivity to NiCl2 PMID:18394190
- PEP12 (SNAP receptor PEP12): null, classical genetics, low sensitivity to NiCl2 PMID:18394190
- VMA4 (H(+)-transporting V1 sector ATPase subunit E): null, classical genetics, medium sensitivity to NiCl2 PMID:18394190
- FYV7 (Fyv7p): null, classical genetics, low sensitivity to NiCl2 PMID:18394190
- YDJ1 (type I HSP40 co-chaperone YDJ1): null, classical genetics, low sensitivity to NiCl2 PMID:18394190
- VPH2 (Vph2p): null, classical genetics, low sensitivity to NiCl2 PMID:18394190
- PKR1 (Pkr1p): null, classical genetics, medium sensitivity to NiCl2 PMID:18394190; null, systematic mutation set PMID:21212869

Phenotype: metal resistance: decreased (nickel(2+))
Parent terms: is a metal resistance: decreased
